Cocaine Action Pathway
Rattus norvegicus, SMPDB, Enrichment Map gene sets

Identifier: SMP0000395
Note: members projected from human orthologs

Genes (27):
Adra1a, Atp1a1, Atp1a2, Atp1a3, Atp1a4, Atp1b1, Atp1b2, Atp1b3, Cacna1a, Cacna2d2, Cacnb1, Chrna4, Chrnb2, Drd1, Fxyd2, Grin1, Grin2a, Htr1a, Kcnd2, Oprm1, Pcsk2, Pomc, Scn10a, Scn1b, Slc6a2,
Slc6a3, Slc6a4
